PD187309
Homo sapiens, Probes & Drugs

Targets (17):
- GABRB3 (gamma-aminobutyric acid type A receptor subunit beta3): biochemical pActivity 6.93
- GABRA3 (gamma-aminobutyric acid type A receptor subunit alpha3): biochemical pActivity 6.93
- GABRE (gamma-aminobutyric acid type A receptor subunit epsilon): biochemical pActivity 6.93
- GABRA4 (gamma-aminobutyric acid type A receptor subunit alpha4): biochemical pActivity 6.93
- GABRB2 (gamma-aminobutyric acid type A receptor subunit beta2): biochemical pActivity 6.93
- GABRQ (gamma-aminobutyric acid type A receptor subunit theta): biochemical pActivity 6.93
- GABRA6 (gamma-aminobutyric acid type A receptor subunit alpha6): biochemical pActivity 6.93
- GABRG2 (gamma-aminobutyric acid type A receptor subunit gamma2): biochemical pActivity 6.93
- TSPO (translocator protein): biochemical pActivity 6.93
- GABRP (gamma-aminobutyric acid type A receptor subunit pi): biochemical pActivity 6.93
- GABRG3 (gamma-aminobutyric acid type A receptor subunit gamma3): biochemical pActivity 6.93
- GABRD (gamma-aminobutyric acid type A receptor subunit delta): biochemical pActivity 6.93
- GABRA1 (gamma-aminobutyric acid type A receptor subunit alpha1): biochemical pActivity 6.93
- GABRG1 (gamma-aminobutyric acid type A receptor subunit gamma1): biochemical pActivity 6.93
- GABRA5 (gamma-aminobutyric acid type A receptor subunit alpha5): biochemical pActivity 6.93
- GABRB1 (gamma-aminobutyric acid type A receptor subunit beta1): biochemical pActivity 6.93
- GABRA2 (gamma-aminobutyric acid type A receptor subunit alpha2): biochemical pActivity 6.93
